# Mesonephric Tubule Development (GO:0072164)

Organism: Homo sapiens
Source: Enrichr library GO Biological Process 2026
Set type: genes annotated to a Gene Ontology biological process
Resource: http://www.geneontology.org/

Genes (17):
BMP4, BMP7, CER1, FGFR2, FOXC1, LHX1, NPNT, OSR1, PKD1, PKD2, ROBO2, SALL1, SIX1, SLIT2, TCF21, WNT11, WT1
